Organism: Homo sapiens
Source: miEAA, miRWalk GO mature

microRNAs (29):
- hsa-miR-124-3p
- hsa-miR-125b-5p
- hsa-miR-130b-3p
- hsa-miR-143-3p
- hsa-miR-148a-3p
- hsa-miR-148b-3p
- hsa-miR-149-3p
- hsa-miR-185-5p
- hsa-miR-192-5p
- hsa-miR-193b-3p
- hsa-miR-19b-3p
- hsa-miR-21-5p
- hsa-miR-215-5p
- hsa-miR-221-3p
- hsa-miR-26b-5p
- hsa-miR-302a-3p
- hsa-miR-302b-3p
- hsa-miR-302c-3p
- hsa-miR-302d-3p
- hsa-miR-30d-5p
- hsa-miR-32-5p
- hsa-miR-335-5p
- hsa-miR-451a
- hsa-miR-590-3p
- hsa-miR-7-5p
- hsa-miR-744-5p
- hsa-miR-769-3p
- hsa-miR-769-5p
- hsa-miR-93-5p

microRNA set: GO0043325 phosphatidylinositol 3 4 bisphosphate binding
